# arginine-tRNA ligase activity

Organism: Caenorhabditis elegans
Source: Gene Ontology annotations
Aspect: molecular function
Evidence codes: IBA biological aspect of ancestor; IEA electronic annotation; ISS sequence or structural similarity

Catalysis of the reaction: ATP + L-arginine + tRNA(Arg) = AMP + diphosphate + L-arginyl-tRNA(Arg).

Genes annotated directly (2):
- rars-1 (putative arginine--tRNA ligase, cytoplasmic): enables, IEA; ISS; IBA
- rars-2 (putative arginine--tRNA ligase, mitochondrial): enables, IEA; IBA

Identifier: GO:0004814
Synonyms: arginyl-tRNA synthetase activity
Parent terms: is a aminoacyl-tRNA ligase activity
